# diacylglyceride transfer activity (GO:0140337)

Organism: Homo sapiens
Source: miEAA, GO Annotations indirect mature

microRNAs (1):
hsa-miR-335-5p
